optic neuritis
Saccharomyces cerevisiae S288C, Alliance of Genome Resources disease annotations

An optic nerve disease that results in inflammation located in optic nerve which may cause a complete or partial loss of vision.

Identifier: DOID:1210
Synonyms: anterior optic neuritis; neuropapillitis; posterior optic neuritis
Parent terms: is a optic nerve disease
Child terms with annotated genes: neuromyelitis optica (2)
Evidence codes: IEA electronic annotation

Associated genes (5):
- AQY1 (Aqy1p): implicated via orthology, IEA based on AQP4 (Hsa)
- CTA1 (catalase A): implicated via orthology, IEA based on CAT (Hsa)
- CTT1 (catalase T): implicated via orthology, IEA based on CAT (Hsa)
- GTT2 (glutathione transferase GTT2): implicated via orthology, IEA based on GSTT1 (Hsa)
- SOD2 (superoxide dismutase SOD2): implicated via orthology, IEA based on SOD2 (Hsa)

Further genes annotated to more specific terms (1):
- CTS2 (putative chitinase)
